Set: bcl6
Organism: Homo sapiens
Source: Harmonizome dataset GeneRIF Biological Term Annotations
Set type: biological term
Association: gene-biological term associations from literature-supported statements describing functions of genes
Measurement: association by literature curation
B-cell CLL/lymphoma 6. The protein encoded by this gene is a zinc finger transcription factor and contains an N-terminal POZ domain. This protein acts as a sequence-specific repressor of transcription, and has been shown to modulate the transcription of START-dependent IL-4 responses of B cells. This protein can interact with a variety of POZ-containing proteins that function as transcription corepressors. This gene is found to be frequently translocated and hypermutated in diffuse large-cell lymphoma (DLCL), and may be involved in the pathogenesis of DLCL. Alternatively spliced transcript variants encoding different protein isoforms have been found for this gene. [provided by RefSeq, Sep 2008] (NCBI Entrez Gene Database, 604)

Genes (91):
BCL11A, POU2F2, IL21, MME, BCOR, ITGAM, STAT5B, IRF4, LMO2, BCL6, ITGB2, CCNE1, CD80, CCNB3, TBXT, PDCD2, FOXO4, HDAC5, SPI1, TCL1A, MAPK14, TP53, CHEK1, MUM1, GH1,
POU2AF1, HBEGF, MAF, IFNA2, KRT5, PATZ1, CTCF, IGH, SDC1, HIC1, PRDM1, ZEB1, RAC1, SLC22A6, CDKN2A, MTOR, CCND2, PAX5, ZXDC, CCND1, MITF, SMARCD3, FBXO11, STAT5A, CXCL13,
LITAF, MIR28, AICDA, FOXP1, MIR127, CTNNB1, RGS4, MYC, GCSAM, BCL2, ZBTB17, MEF2B, IL5, MIR155, TXNIP, PELI1, CD5, PTPRO, BACH2, FOXO3, CCL2, PIM1, NCAM1, AKT1, CD40,
STAT6, FAIM, DDX6, PRL, MALT1, CTBP1, NCOR2, NFYA, JAK2, MS4A1, LPP, GAS5, CDC42BPA, HDAC7, ARF1, STAT3
